# PMC3077082__F1

Organism: Homo sapiens
Source: Harmonizome dataset PFOCR Pathway Figure Associations 2024
Set type: pathway
Association: protein-pathway associations extracted from figures in published literature
Measurement: association by literature curation

Microbial manipulation of receptor crosstalk in innate immunity (Pathway Figure Optical Character Recognition, )

Genes (7):
CEACAM1, HLA-E, MARCO, SYK, TLR2, TLR8, TLR9

Study: PMC3077082
Link: https://pfocr.wikipathways.org/figures/PMC3077082__F1.html
